Pilocarpine hydrochloride BOSS
Homo sapiens, Enrichr library DSigDB

Set type: genes related to a drug: targets, kinase assay hits, perturbation signatures and literature links
Resource: http://tanlab.ucdenver.edu/DSigDB/DSigDBv1.0/

Genes (38):
- DECR1 (2,4-dienoyl-CoA reductase 1)
- CD55 (CD55 molecule (Cromer blood group))
- MAP4K2 (mitogen-activated protein kinase kinase kinase kinase 2)
- MPO (myeloperoxidase)
- IL1B (interleukin 1 beta)
- ATP8A2 (ATPase phospholipid transporting 8A2)
- SH2D3C (SH2 domain containing 3C)
- KDM4E (lysine demethylase 4E)
- GFAP (glial fibrillary acidic protein)
- MTOR (mechanistic target of rapamycin kinase)
- RHO (rhodopsin)
- AATF (apoptosis antagonizing transcription factor)
- CALB1 (calbindin 1)
- BDNF-AS (BDNF antisense RNA)
- CYGB (cytoglobin)
- CYP2C8 (cytochrome P450 family 2 subfamily C member 8)
- GHSR (growth hormone secretagogue receptor)
- HTR4 (5-hydroxytryptamine receptor 4)
- AQP5 (aquaporin 5)
- CHRM5 (cholinergic receptor muscarinic 5)
- USO1 (USO1 vesicle transport factor)
- CHRM1 (cholinergic receptor muscarinic 1)
- GPX1 (glutathione peroxidase 1)
- IL6 (interleukin 6)
- ACHE (acetylcholinesterase (Yt blood group))
- EP400 (E1A binding protein p400)
- ACKR5 (atypical chemokine receptor 5)
- SLC25A20 (solute carrier family 25 member 20)
- CYREN (cell cycle regulator of NHEJ)
- POMC (proopiomelanocortin)
- LDHA (lactate dehydrogenase A)
- CNR1 (cannabinoid receptor 1)
- PVALB (parvalbumin)
- ABCC10 (ATP binding cassette subfamily C member 10)
- CA3 (carbonic anhydrase 3)
- SST (somatostatin)
- SLC7A1 (solute carrier family 7 member 1)
- CASP3 (caspase 3)
